regulation of establishment or maintenance of cell polarity
Caenorhabditis elegans, Gene Ontology annotations

Any process that modulates the frequency, rate or extent of the specification, formation or maintenance of anisotropic intracellular organization or cell growth patterns.

Identifier: GO:0032878
Parent terms: is a regulation of cellular process
Regulates: regulates establishment or maintenance of cell polarity
Child terms with annotated genes: regulation of establishment of cell polarity (12)
Aspect: biological process
Evidence codes: IBA biological aspect of ancestor; IGI genetic interaction; IMP mutant phenotype

Genes annotated directly (2):
- lgl-1 (Lethal giant larvae homologue 2 domain-containing protein): involved in, IBA
- mig-5 (Segment polarity protein dishevelled homolog mig-5): involved in, IGI with lin-44 PMID:16631156; IMP PMID:16631156

Further genes annotated to more specific terms (12):
- hlh-2 (Helix-loop-helix protein hlh-2)
- let-754 (Adenylate kinase)
- gsa-1 (Guanine nucleotide-binding protein G(s) subunit alpha)
- ncl-1 (B box-type domain-containing protein;B-box type zinc finger protein ncl-1;RING-type E3 ubiquitin transferase)
- pde-1 (Phosphodiesterase;putative 3',5'-cyclic phosphodiesterase pde-1)
- let-607 (CREB-H transcription factor homolog let-607)
- acy-3 (adenylate cyclase)
- nhl-2 (B box-type domain-containing protein)
- kin-2 (cAMP-dependent protein kinase regulatory subunit)
- R07E4.1 (Fibronectin type-III domain-containing protein)
- ric-8 (Chaperone ric-8;Synembryn;Synembryn-A)
- kri-1 (FERM domain-containing protein)
